Organism: Rattus norvegicus
Source: miEAA, GO Annotations indirect mature

microRNAs (8):
rno-miR-17-5p, rno-miR-138-5p, rno-miR-200a-3p, rno-miR-34a-5p, rno-miR-9a-5p, rno-miR-30a-5p, rno-miR-140-5p, rno-miR-93-5p

microRNA set: triglyceride mobilization (GO:0006642)
